GO0043270 positive regulation of ion transport
Mus musculus, miEAA, miRWalk GO mature

microRNAs (4):
mmu-let-7a-5p, mmu-miR-15a-5p, mmu-miR-297a-5p, mmu-miR-340-5p
